# IRAK3

Organism: Homo sapiens
Source: miEAA, miRTarBase mature

microRNAs (46):
hsa-miR-1233-5p hsa-miR-124-3p hsa-miR-1273h-5p hsa-miR-149-3p hsa-miR-155-3p hsa-miR-16-5p hsa-miR-24-3p hsa-miR-30b-3p hsa-miR-30c-1-3p hsa-miR-30c-2-3p hsa-miR-3122 hsa-miR-3178 hsa-miR-3689a-3p hsa-miR-3689b-3p hsa-miR-3689c hsa-miR-383-3p hsa-miR-3913-5p hsa-miR-3937 hsa-miR-4284 hsa-miR-4486 hsa-miR-4493 hsa-miR-4505 hsa-miR-4508 hsa-miR-450a-1-3p hsa-miR-4514
hsa-miR-4645-5p hsa-miR-4673 hsa-miR-4692 hsa-miR-4728-5p hsa-miR-4755-3p hsa-miR-5787 hsa-miR-605-3p hsa-miR-6126 hsa-miR-6513-5p hsa-miR-6779-5p hsa-miR-6780a-5p hsa-miR-6785-5p hsa-miR-6788-5p hsa-miR-6799-5p hsa-miR-6808-5p hsa-miR-6883-5p hsa-miR-6893-5p hsa-miR-7106-5p hsa-miR-7977 hsa-miR-887-5p hsa-miR-940
